Organism: Homo sapiens
Source: Harmonizome dataset ENCODE Transcription Factor Binding Site Profiles (part 2 of 3)
Set type: transcription factor binding site profile
Association: gene-transcription factor binding site profile associations by binding of transcription factor near transcription start site of gene in cell line
Measurement: transcription factor DNA-binding by ChIP-seq

Genes, continued:
SAR1A, RASAL2, HFM1, LDHA, OSMR, SLC30A9, ZNF248, ZWINT, TSEN54, DNAJC1, ARPP19, AZIN1, CCNB1, NEURL2, ABCC3, ODR4, DOCK3, LINC00239, ORAI1, CYREN, COG3, COG2, RIMOC1, RPL17-C18orf32, EXOC2,
SLC25A15, TMEM128, CMC1, FAM168B, RETREG2, DUSP5, HYKK, ZC3H15, NIPAL2, ZDHHC16, MFGE8, ADAM22, YWHAH-AS1, ATP8A1, CENPP, SF3A2, TBKBP1, ZBED11, NFE2L1, SPINT1, HSDL2, BAHD1, MRAS, ANKRD63, HELZ,
BCL6, B3GNT5, PLXNB2, AFG2A, EDC3, SLC33A1, WDHD1, POLDIP3, UROC1, MAGIX, RNH1, CEP70, NBEA, PAXIP1, TSPAN13, MAP3K12, MAN1B1, TENT4B, RPL18, ITGB3, PPP1R9B, DNAH14, TMEM59, SOCS4, CLDN4,
NPTXR, PRKAR2B, PTRHD1, PARP8, SKIC3, ANKRD18DP, CSAD, SRGAP1, FAM171A1, SNORD101, RHOA, CADPS2, PLAGL2, NFYA, BMI1, SLC36A1, SHARPIN, FAM241A, MKRN3, SREK1IP1, TMEM101, DNAJA4, SIDT2, CDCP1, VPS37D,
DLAT, XPR1, ROR2, NR2C2AP, ELP1, TMEM184B, DCP1A, H2AZ1, DOK1, SENP2, NOP56, ZBTB10, TMEM72-AS1, ADAR, HERC2P2, ACTR1A, SPRY4, MIF4GD, ANO6, SLC20A1, TCF7L2, LRBA, CAB39, MRPS35, SEMA6A,
TSPAN12, EARS2, U2AF2, HTATSF1, MANEA, GMEB1, MYO5A, TRUB1, IL11RA, EPHB3, CACTIN-AS1, SHROOM1, COPS5, TUG1, C1orf216, TRIO, RPS27, PDGFA, NOG, USP34, NAPG, PSMA6, EXO1, MRPL58, CTXN1,
HPD, SYS1-DBNDD2, NOCT, HGSNAT, LTBP1, MAGI1, ZMAT1, DNAJA1, OSTC, PLK2, SOWAHC, GTF2B, SNORD26, ENTPD5, SNAR-I, ATP6V1G1, DNAJB12, ICA1L, STAT4, CCDC85B, EEF1A2, SLC25A12, GUK1, BCL7A, ATXN7,
SH3RF2, GTPBP3, MIR23A, FNIP2, HS3ST3B1, ZNF770, SLC15A4, TRAPPC1, WWOX, SECISBP2, HTR5A, SFN, ATXN10, ZNF282, MARCKS, TRAF2, SDAD1, NEK1, HIGD1A, SLCO4A1, CAMK2D, PFDN4, NMT2, ATP6V0C, SMPD1,
METTL16, TP53BP1, ZNF473, MCM7, SNORD43, PLSCR4, ABCD3, ZDHHC5, TADA2A, ESRP1, LOC389247, RNPEP, CASTOR1, H2AC6, RFC4, SNORD49B, CFAP221, DHODH, SPOPL, CBX1, SPECC1, GLMP, CLK1, RRP15, JHY,
STXBP4, GATAD2B, HTRA2, RAB7A, IL6ST, TARDBP, AIG1, MIR4756, FAM53C, RECQL4, RINT1, ADCK2, MIR1247, SNRPA, SCAI, PRR15, PARPBP, TASOR, SPIRE1, MAP3K8, ITFG2, DCAF10, FBXL19-AS1, CIT, XPO5,
POT1, RFX7, ING1, HECA, GOLGA8B, ACTL6A, NDRG1, MORC2, IARS1, SYS1, PITPNA, CLDND2, TSFM, TAF9, WDR74, MTFP1, PLOD2, RNF220, C1orf74, CEP57L1, SUGP1, CDH24, ST3GAL6, COQ10A, RPL36A,
PPP6R3, TOM1L1, SNORD54, SAV1, BORCS5, CCDC124, PKN1, HDAC2, KAT5, CTBP1, TRPM7, ISLR2, TSKU, FBH1, AKAP7, MIR210, PRCP, ISOC1, IFT20, GPS2, CDCA7, UBAC2-AS1, NDFIP2, LOC284023, COA1,
KITLG, FOXJ1, ZFP91, THOC1, CIAO1, CNOT2, OGFOD2, MRPL38, CEMP1, IWS1, TLX3, CLEC16A, NBN, PRADC1, NUDT22, HSPA4, NBPF1, B3GAT3, MIR3193, ZBTB25, PSMD10, CYFIP1, ATG9A, PDK4, ERLIN2,
GARIN5A, ANKRD18A, GFUS, SYNRG, TTLL12, ANKRD10, ABHD11, RNU4ATAC, IFT80, TRA2A, DGCR8, MINDY2, ABHD12, PTGFRN, STN1, UBE2F-SCLY, ARHGAP11A, ZNRF2P1, SRP54, KTN1-AS1, UTP25, MAD1L1, PPP3CB, TM9SF2, ZNF557,
CTSC, LRP2, TNIK, PLXNA2, PANK3, RHOQ, NTNG2, GALNT10, ZNF503-AS2, NUP42, PTRH1, ARHGAP22, KDM1B, HOXB6, SMARCC1, ORAI3, NDUFS3, MAP2, HECTD3, EFR3A, CEP78, JMY, BRAF, PLEK2, FABP5P3,
ARHGEF3, MGAT4B, EIF4ENIF1, ZNF710, TAF5L, LRRN2, SEC31A, CHSY3, POMT2, CRNDE, ETFA, RBBP9, LOC643339, JAK2, CAPZA1, SLC29A3, APOM, TUSC2, MED7, BNIP2, RBM10, ABHD17B, RECQL5, SNHG7, PPP1R27,
RPL24, OXSM, OPA3, PRMT5, MAP3K6, COL12A1, VMAC, SLC25A37, RBM6, MTRFR, CCDC88C, SLC25A4, LINC00173, ANAPC2, ING4, FOXRED2, ASMTL-AS1, MALSU1, CAMSAP2, GADD45G, ZNF680, OPLAH, SCRIB, DNAJC9-AS1, HNRNPM,
CFLAR, KRCC1, MIR92B, ZFAND6, ARL4A, STAMBPL1, DCAF17, SH3PXD2B, POR, CLDN1, ZCCHC3, C16orf46, PTPN12, GPR137B, KRTCAP3, ARFRP1, GOLGA5, BNIP3, RSPH3, ZMYM4, ANKRD11, TSEN2, ABHD17C, PPIEL, CPEB3,
LDB1, MPC2, MAP3K15, CNOT7, MAPK1, ETS2, MBOAT1, CYB5D1, RRM2B, GALNT18, RUNX3, PMAIP1, PTGES, SDHAP2, DNAJC27, TRIM15, MLST8, NME2, DCTD, SERTAD4-AS1, RRP1B, SCYL2, TLE6, KIF21A, RSF1,
ZNF280D, SLC38A6, PIAS4, CRYM, TTC13, KCNC4, PMS2, AHSA1, CDC20, ZNF527, EIF3F, TAX1BP1, RBSN, FOS, LOC284632, RAD21-AS1, DRC8, PRIM2, ENO1, ITPRID2, PCBP3, MAP3K9, RXFP4, N4BP1, NR2F1,
SGMS2, NVL, SMARCAD1, SETD7, CHAC2, ARMC6, MCAT, TRIM46, SFT2D2, ZGRF1, POLRMT, RUVBL1, DEGS1, MIR203B, RSAD1, ZNF526, H2BC11, UBB, HOXC5, ADAM17, CMTM8, MAN1A2, DTL, DCAF5, ZNF827,
INPP1, OTUD1, PWP2, GALT, MARS1, MIR3936HG, MIR345, COX7C, TMEM51-AS1, CALM3, BIRC2, MCMBP, BRPF1, ZFX, PPP1R7, ASH1L, POLM, EFNB2, TOMM5, GLCCI1, FAM149A, NDUFS4, RAB3IP, SIN3B, ZEB1,
MIGA2, SAR1B, UBA1, NAA50, SGK3, TRUB2, MFSD12, SRSF7, AP2B1, CYP51A1, OSCAR, PSME3, ZGPAT, DNMT3A, BEND6, SNX10, FLT3LG, KLHL42, AIRIM, TRIP4, DNAJC25, LOC256880, RAI1, MATN1, CZIB,
MEIS2, ACTR1B, AQP11, HAS2, CCDC102A, CKAP2L, KYAT1, TMEM242, ZNF8, MIR3661, KDM4C, SNX21, SENP6, DHRS4L1, FOSL2, TOB1, NDUFA3, SRGAP3, NAA35, MAPKAPK3, TBC1D12, B4GALT4, PIGN, SNAPC4, JPX,
CDKN3, RPP14, NEK7, ZNF623, TYMP, SLC17A7, INTS2, YIPF2, CAND1, CCDC126, AIDA, NUDCD3, MTMR9, NHEJ1, GALE, BNIP1, SEMA3A, TPT1, SCLY, STX16-NPEPL1, MRPS30, WDR5, MIR3178, PABPC1, MAPK7,
SSBP3, CIRBP-AS1, SNORA14B, COPS8, CCT7, MATCAP2, PPM1K, HSF2, ABHD10, LOC100131564, TP53INP1, GOLPH3L, FNTA, IL4I1, LSM10, HES3, OSTF1, SP8, FYN, MT1E, NT5M, CBX3P2, SLC35B4, TDG, ADK,
MYO19, ARHGAP29, ALS2, RCE1, HMGN1, PUS7L, MPPE1, FOXJ3, ST3GAL5, SNX15, PXYLP1, SLC25A3, CS, XPA, MAN2A1, SEC24B-AS1, TPK1, TYK2, KIF2A, FDPS, LRRC24, MAP3K3, E2F7, TTC21A, GPD2,
KLRC3, ANAPC1, FLJ37035, RFX1, PPP3R1, PRDX2, NKIRAS2, WDFY1, HBP1, CXADR, NRBP1, INKA2, POC5, HSPG2, BFSP1, VCPIP1, BCL3, RNF130, SERPINI1, CCNYL1, SMC4, SLC35F2, TMEM17, ZNF484, GPCPD1,
C1GALT1C1, BANK1, ZFC3H1, SRP19, SLC41A1, PPP3CA, LTA4H, COXFA4, TST, TOR4A, NKTR, CYB561D1, LMCD1, CD55, NDUFAF5, ZNF226, UCHL3, TMEM165, SNHG12, VEZT, ACTRT3, ASF1B, ANKRD27, SYNE4, MIR3652,
ZNF146, FXR1, BMP8B, ZNF746, PRNP, ALDH16A1, ZW10, FSIP1, FERMT1, ISM1, ERCC6, TMEM177, SNORA44, PPARGC1B, CBR4, PLXDC1, HARS2, SAP30L, SNRPA1, ZNF668, PCNX1, MIF, FAM168A, THAP10, PFN4,
ZNF33B, TMEM69, PXT1, ZNF292, TMED7-TICAM2, XRN1, SPRING1, RNF115, PPM1G, TNPO2, ACTR3, DGUOK, PLEC, TIPARP, SCML1, NCAPD3, LRFN4, MCC, PACSIN2, HSPE1, LASP1, GNB2, NDUFS7, RPS6KB1, FDFT1,
SAMHD1, FBXW5, WDR89, TNC, BPTF, SPAG5-AS1, NPTN, IK, PFN2, CBX4, ZMPSTE24, C8orf44, PCSK5, SNRPF, PALD1, BABAM2, TWF2, RALB, ARHGAP24, APBB3, FKBP14, ITGB5, SMIM14, PPP1R9A, HDAC5,
MIB1, STK10, POU2F1, MAP4K3, SRSF10, HS3ST1, KCTD20, MAP1B, MIPEP, ADNP, LRRC23, PYGO2, PRCD, RBMXL1, S100A13, NAGS, STRA13, PIMREG, LOC728743, RUVBL2, TSC22D2, MIR378D2, NFX1, GTPBP8, ETF1,
ARHGAP21, SRD5A3, SDHAP3, LOC100289511, PIGF, DBF4, ZNF436-AS1, AJUBA, PJA2, SEMA7A, ZNF774, EEF1D, MGME1, CDK5R2, SERPINB1, ATG16L2, NPAS2, CWC25, DHX32, GLS, TAF11, SIRT2, SRFBP1, RCCD1, TRIB3,
ACSL3, CCDC15, GLYCTK, ASB3, PHF6, GJA3, C9orf72, OGDH, MYH9, RPS23, ATP2A2, MCRIP1, MTHFD1L, NME6, PARK7, CALM1, TMSB10, DPY19L3, SMC6, TBL3, NAPA, SSR4, LOC100270804, KLHL26, ENO2,
RNF167, TFAM, NKAIN3, TTC9B, EIF3A, C3orf18, SEPSECS, MSL1, LMBRD2, TCTN3, SNORD74, TECPR1, HIBCH, TMEM33, EXTL2, SMPD2, PCGF1, AMZ2P1, MTMR10, C21orf58, FASTKD5, KAT6A, LOC100507217, ME2, ARRDC3,
PIGP, IL13RA1, PSMB1, TAF13, LPGAT1, HECTD2, ZNF565, DZANK1, YTHDF1, DECR1, ASXL2, HMCN1, EHMT1, POLE2, TBC1D10B, RPS27A, BYSL, H2BC5, NELFCD, MFAP3, THAP7, PPP2R5A, S100A2, CAST, LACTB2,
KDM4A, IRGQ, ST6GALNAC3, RAD21, POGLUT2, ZNF431, VDR, ZNF664-RFLNA, SRRM1, PIK3AP1, NR4A2, ARMC5, LMF1, USPL1, CFAP210, QRICH1, JARID2, SEC14L1, IL15, SPATA2L, TMEM87A, FOSB, RAPH1, HOXA13, SNAP47,
MLX, WDR20, PTP4A1, ANAPC13, STIL, CDS1, EIF3M, ERO1A, C1orf50, ZNF703, VPS37A, CNPY3, RPL21P28, GPHN, HOXC6, BTC, ACTMAP, SORBS1, RHBDD1, CTR9, CSRP2, ASAP2, DNAI4, PDZD7, ARHGEF40,
ERLIN1, MIR4674, PBX4, SNAI3, ZNF621, RO60, CAMSAP1, MAFF, SHOC2, MAGED2, COMMD2, EIF1B, SEMA4B, RPS15, ZNF706, CDHR2, ZBTB33, E2F6, SLC25A51, NEMF, LOC100507194, THAP8, DOCK5, HMGN2, DLEU1,
GPR39, IGF2BP2, FUT2BP, ADRM1, HIGD2A, AP2A1, GOLPH3, SRPK3, GULP1, SNX18, ENO3, DOT1L, XRN2, HIF1A-AS2, ABHD5, COL13A1, TMTC2, SHB, ABCF2, CEP290, IFT122, ACVR2B, TRIM8, NUAK2, NAA40,
ZNF789, UROD, MIR1539, APRT, DNAJB5, GOLGA4, MNMIP1, CSRNP2, PINK1, PLEKHM3, H2AC20, IGFBP5, NFIA, TRMT5, PHPT1, TEN1-CDK3, LUC7L2, RALGPS2, SF3B5, VIRMA, LINC00111, TRIP10, APLN, UIMC1, PRAF2,
TMEM250, DYNLT2, NCOA4, NFYC, MAP2K7, CYP27B1, YAP1, RBM38, DDX54, SMAD4, FAM162A, PCMT1, ZNF837, GOPC, AARS2, TSPAN5, ZNF180, DUSP22, GIPR, INPP5A, ATP7B, FDXACB1, DZIP3, VDAC2, ONECUT3,
MRGBP, MESD, TMEM192, MIR31HG, ZNF362, CXorf58, CCDC191, FOXN2, EXOC5, ATL2, CFL1, OTUD7B, MAF1, TSPAN17, TRIM24, NACA, CCDC180, HNRNPR, TMEM129, TMEM94, TMEM222, MIR24-2, NAA38, NUDT6, TIGAR,
MEAF6, MIR4716, ALDH7A1, BZW1, UCP2, MCTS1, H2AC25, KDSR, LAMA5, TIMM29, HIRIP3, FLVCR1-DT, KIF16B, COBLL1, UBE2D4, ANKRD13C, CYB5R4, OCLN, TMEM238, POLD3, PGRMC2, CSNK1D, ZBED5, HAPSTR1, CYB5A,
MRPL1, LRP8, OGFOD3, PAK6-AS1, GNL3, CRCP, MIR4634, MYD88, ANO8, COPS4, STRA6, SLC4A1AP, CTBP2, SMARCB1, EIF4A3, CPPED1, ENO4, PSMB10, MYL12A, ZNF451, CUL2, MAP3K5, ZC3H8, MOB3A, RUSC2,
PRPF38B, FLCN, RSRC1, CCDC88A, DPP8, SLC25A38, ZYX, C2CD4A, PPP2R3C, CRIP2, GLA, ZFYVE9, HPCAL1, LRIG2, SMIM13, SUGCT, EPHB2, UQCRQ, FAM3C, EIF1AD, ZNF689, MTMR14, MYO10, DDX5, VPS35,
MAP4K4, HNRNPUL1, TBL1X, PDIA5, CCDC107, ZNF273, PNRC1, PMS2P1, ISG20L2, NDST2, HMMR, MAML3, PNP, SDF2L1, RNF187, ABCC10, MRPS5, ODF2, CD46, MTOR, RNF151, ARCN1, SRP68, CCSER1, CARNMT1,
FLVCR2, EPCAM, MBD6, MESP1, DCLRE1C, SLC43A2, PRDX4, ARHGAP26, ZNF142, USP1, TMEM60, DHCR24, EDN1, VPS13C, INTS8, CORO1C, NUTF2, TRERF1, UBE2L6, VCP, SLC46A3, REST, CCN2, KTI12, MPZL1,
ANKRD33B, SLC11A2, PLD3, C1GALT1, CEMIP2, AMOT, NDE1, LRRC8B, PEX3, AIMP1, MCOLN3, THAP12, GTPBP2, MRPL24, SLC25A30, THAP5, HRH1, CXCL2, FBXL20, SSR3, RNF126, GADD45B, TUBA1B, ADSL, C6orf120,
FGFR1OP2, WDR11, CCNJ, HMGCR, DLX2, DDX60, CDCA5, KRTCAP2, PRKX, LRRC8C, RAET1K, TENT5B, CPSF3, RBL1, MAP2K2, USP38, NOTUM, SEH1L, TMEM245, ZNF322, RBM42, ULBP3, MDH1B, PALM3, GAS5,
KIAA0232, NT5C3A, CDC50A, MRPL49, RHOBTB1, NSUN3, WTIP, PIERCE1, DMXL2, PAFAH1B1, FBXL6, TRAPPC6A, ATF2, NKD1, DNAJB11, CD320, EFHD1, RPE, MRPL3, RANBP9, HMOX1, TCTA, C2orf42, TMEM143, TBC1D5,
CAMLG, COPS7A, HACE1, KIF26A, RAP2B, KAT6B, UBE2F, PTPN1, MIR141, MT2A, RBM14, LARGE2, PLA2G7, MIR4489, PARL, SZT2, NME1, THOP1, ATL3, TEC, LPP-AS2, RCOR3, SH2B3, CDT1, ZC3H10,
ATOH1, CEP170, UBP1, DNAJC15, MIR1292, ASB6, MRPL50, TMEM50B, RAB14, MAGED1, ZDHHC12, PDCD2, TMEM116, PARVA, MDC1, SMG5, ATXN2L, ABCB6, LHX4, RBX1, NKX6-1, MAT2A, MIR100, DAZAP2, CORO2B,
MIR4449, DEPTOR, ST3GAL2, EMC9, ELAVL1, MAP3K14, PSMD3, SSBP2, VPS33B, IRF3, CLU, ABHD15, NCOA3, BTF3L4, ITGB3BP, DVL3, SLC35A2, KMT2A, SIL1, POLR2A, POLR1C, CDC5L, C5orf24, MYO5B, PPIL3,
WNK1, GCHFR, DDHD2, MAP7, RAB36, STRADB, KCTD9, FEZF1, TIAL1, CDX2, GID4, DENND1B, BMP5, TRAF7, CPSF7, NOXA1, CAGE1, USP36, DDX21, H1-10-AS1, PSMA3-AS1, NINL, AFF1, FOXN3, AMZ2,
GCLM, MALL, CHD1L, NEK6, APPL1, NSFL1C, SULT2B1, CENPH, FAM227B, SLC9A7, FAABTP, TMA16, SMARCA4, MKRN1, SH2B1, PRICKLE1, STEAP2, RPLP0, C1orf53, RBM14-RBM4, PTPN18, MISO1, DENND3, VTI1A, ADAM19,
BCL7B, RBL2, GPBP1L1, SH3BGRL2, PLXNB1, RHOC, SCG2, RPS6KA5, RBMX, CGGBP1, CYCS, ATP5MC3, KIF20A, SLC38A1, NPLOC4, SEPTIN2, KLHDC2, UBE2A, GTF2E1, LOC100134368, ZNF204P, EXD1, MSMO1, CFAP57, DNAJC27-AS1,
OSBP, EIF2A, AKIRIN2, PRP4K, EXOSC6, DGKD, PLEKHO1, HECTD1, RAPGEF1, BMP4, MYL12B, SETD5, ZNF101, KDM3A, DNAJC3, CRBN, ACP2, TIMMDC1, ZHX1-C8orf76, ZNF184, MIR3165, MRPL9, NFKBIB, NACC1, SIPA1L3,
AAMDC, BACC1, CRLF3, SYDE2, NUP85, CCDC7, FBXW11, FBXL5, SLC25A44, BPNT1, GGCX, GPX4, C15orf61, LINC00574, TAGLN2, MAGI3, DIAPH1, BCCIP, CENPS-CORT, ATXN1, DEDD2, EEPD1, PARP2, SELENOI, HIF1A,
BCL11B, TMEM9B, ACOX1, CLDND1, CNOT3, PIGM, RAVER1, JPH1, NEURL4, YJU2, URGCP, ADI1, RABGAP1L, SAPCD2, NBEAL1, FARP1, DNAJC2, VTI1B, GRPEL2, ATPAF1, ALDH3A2, TMEM248, TAOK3, LIAT1, AGPAT5,
SOX12, TRIB1, SF3A1, GPX1, NCOA2, CCDC14, SNHG5, TMEM25, FASTKD2, DNAJB9, DDX19B, RAB27B, PRKCI, RABGGTA, NUP50, ARHGEF2, CCDC102B, TFCP2, ZRANB2, UVRAG, FKBP7, MED20, NUDT19, EIF3D, RPL21,
RABL3, SGPP1, ATP5MJ, LRRC59, PSIP1, USP31, AP5Z1, RIMKLA, HNRNPLL, MAPRE1, ZNF704, CEP104, SLC20A2, CFAP43, PDE5A, FBXO32, UFSP2, UNK, IL7, ANGPTL2, VWDE, PUS10, IFT74, TWF1, ANXA2R,
PRDM10-DT, TP53I3, AMD1, MIR4492, KIF23, ATRX, NOC2L, PGAP4, NDUFB8, ANP32E, HNRNPF, TRMT1, NDUFAF2, STX18, COPE, CCDC171, DPH5, RHBDD2, PEDS1, RHEB, GAREM1, H3P6, DUSP19, MIR9-1, CTU1,
SCARA3, PPP6R1, RMRP, MYO1E, CDCA2, CPSF4, DUT, HSF2BP, RUSF1, MYOT, PRR7, PALB2, TJP1, MTMR4, TMEM259, ZDHHC2, SLC67A1, BBIP1, OC90, UFL1, CTCF, ZCCHC12, PRKDC, CISD1, TEP1,
NEMP1, ZC3H11A, LOC100288748, DKKL1, TIAM1, PUM3, ANKRD13C-DT, TEN1, UBE4B, SLC25A45, NUDCD2, GHITM, NR3C2, GLMN, ITGB8, WHAMM, CITED1, MIOS, SNORA3A, FAXC, SLC39A8, WDR12, CAVIN1, SMTN, MELTF-AS1,
BRI3BP, MAP3K4, ZNF592, BMAL1, NAIF1, KAZALD1, LRIF1, CBLC, GALM, MRPL39, GABPB1-IT1, TYW1, SANBR, MSANTD3, KPNA4, SESN1, CXXC1, COPB1, DBNL, EWSR1, NASP, SMCHD1, RPL28, TMC5, GBA1LP,
FABP5, GTF3A, SVIL, SLC39A1, NOL3, ABCD1, SNORD68, DCLK2, TESK1, MIR4734, RTN4RL1, LRRIQ3, USP49, ARL1, SLC25A25, UBE2S, SIK2, MIR933, HPS3, ZDHHC6, MPND, MSL2, GUSBP11, SNORD46, PJA1,
TMTC3, MIR27A, UBE2V2, CASP9, RBM45, TADA1, BCOR, MBD2, NAB1, GDF15, ABCB7, RNF139, RRAS, ABHD13, PRKAR2A, MRPS11, AGAP11, DHX38, DLX4, ARID2, RPPH1, CWC27, TMEM205, EDF1, FZD6,
LOC100129917, GANC, ZKSCAN8, ACAP3, CAMTA1, DPH7, FAM169A, OTUD5, FSAF1, ATG101, PCTP, ST3GAL1, TOMM7, ROR1, MED17, TMEM98, MIR3191, FOXF1, TEAD1, JUNB, STRADA, CDK17, PMEPA1, CDC14A, IMP3,
DYNC2I2, SUPT4H1, HIRA, DBN1, H1-4, KRAS, TNRC6A, CSNK1G2, UQCRB, SSBP1, TMEM127, FBXO34, DUSP12, LRRC41, TSC1, NSMCE2, RCL1, ECHDC1, NFAT5, PPFIA3, SURF4, SLC4A11, SCLT1, ERCC6L2-AS1, PLCG1,
LAMA3, MDM4, CHTOP, TRMT2B, MGC12916, RASSF4, GPATCH2, IQCN, CCDC90B, LOC646903, CARM1, CHKA, BRF2, PPIL4, FBXL14, ZMYND19, CUX1, TENT5C, PLD1, MSX1, ARF3, SLC9B2, ZNF181, RCAN3AS, FOXD2,
MSL3B, HOXA11-AS, MCM6, LNPEP, VDAC1, CFAP68, CHMP5, RPTOR, SMAP1, COL9A3, CDCA4, MIR4787, AFG3L2, ULBP1, CACNB4, TBCD, ZBTB1, TRAF4, HYMAI, STK3, ARHGEF12, ACOT7, CPXM1, CCNK, LOC100507373,
LOC100289230, RPS10-NUDT3, ZNF767P, MIR3610, LOC100505622, ANKRD12, MET, HYAL2, MAPRE2, RPL22, TSC2, JMJD1C, RNF138, LOC100288069, EHD4, ALG3, ZNF496, MCIDAS, FAM174C, TEAD3, UQCRC2, UBTF, PROS1, TNRC18, AGTPBP1,
ACAD9, TBC1D22A, AURKA, FPGS, RER1, TOP3A, IRX4, NECTIN2, TRIM59, COL4A3, RUNDC1, SNAR-G2, CFAP65, H2BC26, SOCS3, MANBAL, FAM219B, RCOR1, WWC2, EOLA2, RWDD3, MYO5C, MRPS24, VASP, DDX18,
HSD17B4, TRAPPC3, DCAF16, DDRGK1, KPNA2, STAM, HAUS8, LOC439994, C2orf68, INO80, PRDX6, SUDS3, LRCH1, MIR203A, VAMP1, ZNF688, SNORD28, TMED1, TPP2, SLC4A2, MVK, NELFA, NEDD4L, MAP7D1, LMBR1L,
MDP1, VPS9D1, PARP14, DNAAF3, OSGEPL1, MEX3B, CENPF, GALNT4, DCXR, ALKBH6, IER3, SNX5, DDX31, PYCR1, LINC00324, AASDH, ALKBH7, PICK1, DNAJC11, TEAD2, RHOB, CREB3, FANCB, CES2, STARD9,
QTRT2, LAMP3, SLC52A2, SNX16, TANK, PLD6, ZNF714, TSPEAR, LOC148413, TMEM44, ATP13A2, SAMD8, KIF1B, ATP5PF, SRSF3, WDR82, FAM76B, C9orf85, ACBD6, HES6, TEAD4, SLC38A9, ANXA1, YPEL5, AMPD3,
PSMD5, MAPK8IP3, PCOTH, USP32, RHBDD3, SLC26A6, CUL7, CDC40, ELK1, DPF1, EXT1, HSBP1L1, SHQ1, MBOAT2, THEM4, GFPT1, SPRED2, MFSD1, ARHGEF11, TOMM40, SMARCD2, ZFP1, KLF3, RRP9, DCAF13,
PARP16, MIR4488, YIPF5, STRBP, SLC45A3, HIBADH, CCAR2, N4BP3, THAP9, CSTPP1, RBBP4, RABGEF1, RAB5IF, MKNK2, RPGR, SYNGR4, SUZ12, BCL9L, XRRA1, CEP120, MARF1, MICOS13, EPN1, RESF1, NT5C2,
SOCS2, SECISBP2L, MTA2, TAF1, ERCC5, STOML1, EIF1AX, RASSF8, SNORA71D, HMGXB4, CA11, NCKAP1, OAZ3, CNPY4, GINS4, C6orf132, CDKL1, SCRT1, LINC01621, MIR375, FBXO36, SACM1L, C9orf78, MED14, PKN2,
ERAP1, SOD2, KNL1, ENTPD4, NAP1L1, MOB4, RRAGA, PTRH2, HSPB6, SETD4, TSNAX-DISC1, KIAA1191, SYVN1, BIN1, MIR191, TELO2, CD44, ZBTB26, PRDX1, SLF2, ZFP36L1, RDH13, STBD1, RNF207, PDZD8,
SCAF1, RPS3A, TUT7, CDK19, UBE2J1, FLJ13224, LIMD2, GCC2, SPATS2, ACTG1, LPIN1, HCFC1, NANS, LIG1, FGF19, SPATA13, HDAC6, NCBP1, ATF7, GOLM1, RANBP10, HDGF, PTEN, ZNF367, SPECC1L,
ZNRF1, SNHG15, DYNLL1, KIF22, NBEAL2, PHF10, CNTROB, PET100, USP28, LOC440028, INPP5F, H3C1, PRPF31, MOCS3, CDK4, FNBP4, EEF1AKMT1, TMEM79, GNPDA2, RBM3, CMTM3, ZNF860, DEF6, CBX3, NIP7,
FAU, ZNF652, GPAT3, RELA, YIF1B, ASCC1, GRK5, SUN2, DCPS, LYSMD1, ARL13B, RIMS2, RBM20, GRSF1, ZFP14, IER3IP1, ACYP2, SRSF9, MIR3913-2, DIPK2A, FYTTD1, TFDP2, SF1, DCK, MCFD2,
CTBP1-DT, TCP11L1, ERCC8, DDX51, KLF9, AGO1, SHC3, USP48, IKZF5, CFAP97, ARL3, JAG2, DVL2, CFAP69, ELMO2, SEC23IP, INVS, NXT1, TNFAIP3, THAP2, ZDHHC7, GRIK4, LPAR1, TMEM168, ZNF696,
KIF15, MRPL44, MIR484, TULP3, IRF2BP1, NUDT4, SIX2, AP1S2, ANAPC10, COX14, SLC68A1, RPL12, ANK2, MRPL19, ABCB4, PAQR3, MEGF9, ZSWIM4, NAF1, SFXN3, SLC35A4, ATP10D, ACTR6, SERPINB6, GLRX5,
LRRC37A3, MAK, CYP24A1, MSANTD4, MIRLET7I, EPS8, EEF1AKMT3, STRN, TIMM17B, GLTPD2, UBAC2, CHMP6, CCDC18, SLC4A3, ZNF263, BET1L, LCOR, CCDC83, RGS5, METTL25B, KLHL35, TMEM230, WASF2, ALDH5A1, GYPC,
ASB8, ILF3, AMDHD1, ULK4, STK39, RRM1, LOC284080, TTC16, ACOT13, IGFBP6, SLC25A23, ZFAND4, ZNF641, LIX1L, LOC728730, ANXA2, DYNC1LI1, LOC150776, COA8, SUPT3H, E2F2, MAOB, MOV10, PHF23, NCBP2,
ASPNAT, CNOT8, EGR2, PSMA7, SETD2, CAP2, PIGT, LRR1, DRAXIN, MACROH2A2, RBM18, THOC7, ILF2, NME9, MANF, PPP1R35, HMGB2, RBKS, PWWP2A, PPFIA1, NCLN, DYRK2, RAB1B, LOC100130691, CDIPT,
PCCA, DENND6B, ANKS3, FBXL19, TAX1BP3, HAGHL, MBNL3, SUFU, DDB1, GDF11, PIP5K1C, LIG4, CATSPER2P1, MAP4, YY1AP1, TRIP13, MRPS23, JMJD4, RBM25, DCAF12, CPSF1, RBM12, C19orf47, IGHMBP2, ZBTB8A,
GEM, DIXDC1, RNF216, PDLIM1, KEAP1, MIR2276, SH3RF1, GCFC2, CIRBP, EMP2, BICD2, CCDC97, CLPB, MFAP3L, RUFY1, HNRNPUL2-BSCL2, TERC, RAD1, MYCBP2, CAD, HSD17B11, ZBTB4, RPP40, TGFB1, RALA,
FBXO9, RPL27A, ASAH2B, MIR2861, SARS2, MEX3C, CLK2, ARFGEF2, JRKL, CHCHD5, S100A3, SPRYD7, MTRES1, CNST, LAGE3, NIF3L1, ZNF275, SH2D3A, GNA13, POLR3A, GPR161, FBXO45, AP5S1, RPL41, FAM89B,
WDR53, TOLLIP, RALGAPA2, TUBB4B, RPP25, FAM222B, DENND4A, RAD50, SIAH1, MEGF8, LOC100128164, ATOH8, NDUFA6, CPLX2, SETMAR, H6PD, FAM110A, RNU12, PIP4K2B, CHD7, RAB11B, BLOC1S2, SCFD2, ZNF425, FBXO28,
AXL, KLHL22, MUS81, MRM1, SNX30, LMLN, AHSA2P, RAD51D, GABPB1, APLP2, BAIAP2L1, PATZ1, UBA52, NUDT18, NFATC2IP, ST7-OT4, ABTB1, PDCD6, MIR196B, POLR2H, LOC100289361, SHBG, INAVA, TOR1A, GTF3C3,
PGS1, AADAT, NAGLU, IPO13, VCF1, CHCHD2, KDM5A, NDUFAB1, ZNF684, IGFLR1, TSNAX, PLK4, LURAP1L, RAB35, NAGK, SCNM1, TMEM138, SCD, SNHG28, TMUB2, MIR4469, ECI1, MTCH1, U2SURP, CPEB4,
RABL6, TRIB2, AKAP13, SEC61G, PTPRG, SNORA57, ABHD14A, KIF24, MRPL12, EGFR, SMIM20, ARHGAP18, NYAP1, CBX5, TLN1, FAN1, GRID1, SCML2, TMEM231, EREG, FBXO15, COMMD3-BMI1, KIAA0513, EXOSC2, BRWD1-AS1,
FLYWCH1, CCDC92, DNAAF2, MAD2L1, RNF11, SNUPN, OR7G3, PAG1, AP4E1, DIP2B, ST20-MTHFS, RUBCN, MAN2C1, VPS26B, ANXA4, CAMTA2, FRY, CEP76, RBIS, HNRNPUL2, GPALPP1, DR1, LOC646762, RPP38-DT, SKA2,
SPRYD4, PLEKHA5, SNORA78, PEX16, IMPA2, FIP1L1, TBX3, FNIP1, LAMC1, ARID3A, AGK, C10orf95, SEC24B, STAM2, SNRPG, GLI4, CAMK1D, UCKL1, TTC14, EMX1, GARS1, ATP5PD, CDK5RAP2, OSBPL10, FKBP2,
TGIF2, RPS6, TMEM256, EIF4A2, ZNF444, IER2, RAB5C, EEF2K, KNSTRN, SCAF11, NUDT2, STAU2, LRRC8C-DT, MPHOSPH8, IRF2BPL, SRSF1, CCT2, UBR4, SLC49A4, TLK2, ANKRD49, AMACR, CALCOCO2, ENKUR, MTERF3,
INPP4B, ATG10, GYG1, LMOD1, TRMT2A, CBX8, TM9SF3, UGDH, WWC2-AS2, IGFBP2, SF3A3, LPP, CKS2, DDB2, MIR4727, POLR2D, RMND5B, NELFB, ANKRD50, ARL4C, MRPL46, GNPAT, FZR1, SLC29A1, HMGB1

Gene set: TCF7L2_HCT116_hg19_1
